Organism: Candida parapsilosis CDC317
Source: Gene Ontology annotations
Aspect: biological process
Evidence codes: IDA direct assay; IEA electronic annotation

Genes annotated directly (2):
- SAPP1: acts upstream of or within, IDA PMID:17042751; IDA PMID:19166319; IEA
- SAPP2: acts upstream of or within, IDA PMID:17042751; IDA PMID:19166319; IEA

Genes annotated directly: acts upstream of or within, IEA (73):
- AFG3 (AAA family ATPase)
- APE2 (metallo-aminopeptidase)
- APE3 (Ape3p)
- APR1 (proteinase A)
- AXL1 (Axl1p)
- CPAR2_100750 (uncharacterized protein)
- CPAR2_102250 (uncharacterized protein)
- CPAR2_102400 (pepsin-like aspartic protease)
- CPAR2_102430 (pepsin-like aspartic protease)
- CPAR2_102590 (pepsin-like aspartic protease)
- CPAR2_102600 (pepsin-like aspartic protease)
- CPAR2_107430 (putative aminopeptidase)
- CPAR2_213130 (m-AAA protease subunit)
- CPAR2_300220 (serine-type carboxypeptidase)
- CPAR2_302280 (metalloendopeptidase)
- CPAR2_302640 (pepsin-like aspartic protease)
- CPAR2_403410 (S10 family peptidase)
- CPAR2_403420 (S10 family peptidase)
- CPAR2_404050 (uncharacterized protein)
- CPAR2_406230 (uncharacterized protein)
- CPAR2_406840 (S8 family peptidase)
- CPAR2_407980 (uncharacterized protein)
- CPAR2_407990 (uncharacterized protein)
- CPAR2_501250 (methionine aminopeptidase)
- CPAR2_600190 (dipeptidyl-peptidase III)
- CPAR2_601280 (methionine aminopeptidase)
- CPAR2_602730 (pepsin-like aspartic protease)
- CPAR2_603520 (metalloendopeptidase)
- CPAR2_701590 (uncharacterized protein)
- CPAR2_701870 (uncharacterized protein)
- CPAR2_701880 (uncharacterized protein)
- CPAR2_701890 (pepsin-like aspartic protease)
- CPAR2_702040 (uncharacterized protein)
- CPAR2_703940 (proteinase B)
- CPAR2_804040 (S8 family peptidase)
- CPAR2_804050 (S8 family peptidase)
- CPAR2_805340 (uncharacterized protein)
- CPAR2_805870 (M1 family metallopeptidase)
- CPAR2_806460 (proteasome regulatory particle lid subunit)
- CPY1 (carboxypeptidase C)
- CYM1 (Cym1p)
- DAP2 (Dap2p)
- DDI1 (Ddi1p)
- ECM14 (putative metallocarboxypeptidase)
- ESP1 (separase)
- GPI8 (GPI-anchor transamidase)
- IMP1 (endopeptidase catalytic subunit)
- IMP2 (endopeptidase catalytic subunit)
- KEX2 (kexin)
- LAP3 (bleomycin hydrolase)
- LAP4 (Lap4p)
- LAP41 (metalloaminopeptidase)
- LKH1 (bifunctional aminopeptidase/epoxide hydrolase)
- MAS1 (Mas1p)
- MCA1 (Ca(2+)-dependent cysteine protease)
- NMA111 (Nma111p)
- PIM1 (ATP-dependent Lon protease)
- PRB1 (Prb1p)
- PRC3 (carboxypeptidase C)
- RBD1 (Rbd1p)
- RIM13 (Rim13p)
- SAP10 (aspartyl protease SAP10)
- SAP7 (Sap7p)
- SAP9
- SAP91
- SAP92
- SAPP3
- STE13 (Ste13p)
- STE24 (zinc metalloprotease)
- ULP1 (Ulp1p)
- ULP2 (SUMO protease)
- ULP3 (SUMO protease)
- YME1 (i-AAA protease)

Further genes annotated to more specific terms (1):
CPAR2_602440

GO term: proteolysis
The hydrolysis of proteins into smaller polypeptides and/or amino acids by cleavage of their peptide bonds.
Identifier: GO:0006508
Synonyms: peptidolysis
Parent terms: is a protein metabolic process
Child terms with annotated genes: protein processing (3)
